Set: METHYLDOPA (RACEMIC)
Species: Homo sapiens
Database: Harmonizome dataset DGIdb Drug Targets 2026
Link: https://dgidb.org/results?searchType=drug&searchTerms=METHYLDOPA (RACEMIC)
Set type: drug
Association: protein-drug associations by data aggregation and curation
Measurement: association by data aggregation

Genes (12):
RGS4, MPHOSPH8, RECQL, APEX1, POLB, CBX1, FEN1, HPGD, KDM4E, ALDH1A1, MAPT, EHMT2
